Organism: Drosophila melanogaster
Source: Alliance of Genome Resources disease annotations
Evidence codes: IEA electronic annotation

Associated genes (1):
- Pex3 (Peroxin 3): implicated, CEC (Pex3<1>) PMID:21826223 | implicated via orthology, IEA based on PEX3 (Hsa)

Disease: peroxisome biogenesis disorder 10A
A Zellweger syndrome that has material basis in homozygous mutation in the PEX3 gene on chromosome 6q24.
Identifier: DOID:0080484
Synonyms: PBD10A; peroxisome biogenesis disorder 10A (Zellweger)
Parent terms: is a peroxisomal biogenesis disorder; is a Zellweger syndrome
